phosphatidylcholine metabolic process
Xenopus laevis, Gene Ontology annotations

The chemical reactions and pathways involving phosphatidylcholines, any of a class of glycerophospholipids in which the phosphatidyl group is esterified to the hydroxyl group of choline. They are important constituents of cell membranes.

Identifier: GO:0046470
Synonyms: phosphatidylcholine metabolism
Parent terms: is a glycerophospholipid metabolic process
Child terms with annotated genes: phosphatidylcholine biosynthetic process (6); phosphatidylcholine catabolic process (2); phosphatidylcholine acyl-chain remodeling (1)
Aspect: biological process
Evidence codes: IEA electronic annotation

Genes annotated directly: acts upstream of or within, IEA (4):
abhd1, abhd1.S, abhd3.L, abhd3.S

Further genes annotated to more specific terms (9):
cept1.S, chpt1.L, chpt1.S, enpp2.L, enpp2.S, mboat7.L, pcyt1a.L, pcyt1b.S, pemt.L
